Gene set: hsa-miR-3173-3p
Species: Homo sapiens
Database: Harmonizome dataset TargetScan Predicted Conserved microRNA Targets
Link: http://www.targetscan.org/cgi-bin/targetscan/vert_70/targetscan.cgi?mirg=hsa-miR-3173-3p
Set type: microRNA
Association: target gene-microRNA associations predicted using conserved miRNA seed sequences
Measurement: association by computational motif search

Genes (246):
COL5A2, ATP6V1A, ARFGEF2, ANKFN1, TBC1D10A, KCNJ13, SART1, SNTA1, SLC17A1, BORA, CBL, DTX3, NXPH3, MARCHF8, CDC14B, HOXC10, SLC24A4, COL5A3, PYGM, PICALM, C11orf91, PHC3, UBE2Q1, NKX3-2, KRT1,
YIPF6, FNTB, DCDC2, CHURC1-FNTB, FNDC10, ZBTB7A, F9, HEXIM1, PRMT8, RNF5, IQSEC2, C2CD5, EPHA7, FMN1, AURKB, ADAMTS6, TTN, RUNDC3B, FCHSD2, KCTD5, REPIN1, KIF3C, HCN3, PRRG3, PKNOX2,
MEIS1, TEAD1, USP32, HDLBP, MON2, KAZN, CHP1, SHANK3, USP6, NOL6, NRIP1, PCDH19, CNBP, GYPA, TENM1, SP7, COIL, MRTFA, RAD51D, CHUK, E2F2, PRRC2B, NOVA1, TWF2, STK40,
LACC1, TMOD1, SMURF1, LINGO1, GSPT1, RNF144B, KDM6B, ZNF618, KDSR, SOX11, GMFB, PHF24, NDUFA7, SNX11, STAMBP, CCDC3, TP53I11, CHD9, CA14, APLP2, SLC24A2, FOXP2, ARID1A, CTC1, SREK1IP1,
RGS9BP, C14orf119, CMIP, ADRA1B, HMGXB3, PIK3R1, OSM, CACNG3, FAM131B, CNKSR2, STAT3, ANKRD13C, AMMECR1, RAB6B, SYT2, GNAZ, TAOK1, B4GALT7, HOXB8, BAK1, PIM1, TENT5C, PLXNA4, SUPT16H, NPEPPS,
RAPGEF2, FOXK2, NETO1, SLC6A6, ZFP91, TNFAIP3, ADCY6, SLCO2B1, MYT1, MSL2, PIANP, CCDC8, GDF11, NFATC3, EMILIN2, CALM1, ARPC4-TTLL3, ARID1B, AXL, SPOPL, PURB, SHMT2, ADGRL1, PRTG, LINC01465,
CD4, PSMF1, IRF1, SLC16A1, NMT1, STK4, REPS2, SLAIN2, FAM117B, ZNRF1, PCDHGA2, PCDHGB7, PCDHGA8, PCDHGA3, PCDHGC5, PCDHGC4, PCDHGC3, PCDHGA12, PCDHGA11, PCDHGB3, PCDHGA4, SCN1B, PCDHGA10, PCDHGA1, PCDHGA6,
PCDHGB6, PCDHGB5, PCDHGB1, PCDHGA5, PCDHGB2, PCDHGA9, PCDHGA7, PCDHGB4, CELF3, SSPN, CNOT6L, UBTD2, TRIOBP, PRND, NFATC4, SLITRK4, FNDC5, RNF43, MBD6, PCYT1B, MIB1, KLF3, NANOS1, ASB5, SHOX2,
FLT1, TANC2, BMPR2, FAM219A, NCAN, GDAP2, TCF4, ZBTB7B, PRICKLE2, CCL22, MAPK1IP1L, PDE1B, GAPVD1, PPP1R16B, LSAMP, C1orf21, ATRNL1, NOTCH2NLA, PAIP2B, GID4, KCNN3, NFASC, ELK4, HNRNPU, ZDHHC9,
ZMIZ2, NPTX1, IGF2, RLIM, GNL3L, PSKH1, TLN2, ATXN7L3, CPD, SYNGAP1, ZNF275, HAP1, NUFIP2, SOX12, FAIM2, WASF2, ANKRD52, AGFG2, SLC31A1, ILRUN, GATAD2B
